Organism: Schizosaccharomyces pombe
Source: PomBase single-locus phenotype annotations

Genes whose perturbation gives this phenotype (1):
- kcs1 (inositol polyphosphate kinase): kcs1-R332T (amino_acid_mutation, Not assayed or wild type, Substance quantification) PMID:38940614

Phenotype: decreased cellular 5-IP7 level
A cell phenotype observed in the vegetative growth phase of the life cycle in which the amount of 5-diphospho-1D-myo-inositol 1,2,3,4,6-pentakisphosphate (5-IP7) is lower than normal.
Identifier: FYPO:0008282
Parent terms: is a decreased cellular myo-inositol level
